# Positive Regulation of Cell Population Proliferation (GO:0008284)

Organism: Homo sapiens
Source: Enrichr library GO Biological Process 2026
Set type: genes annotated to a Gene Ontology biological process
Resource: http://www.geneontology.org/

Genes (486):
ADRA2A, DNAJA2, SAPCD2, PDGFA, HPSE, DISP3, EPHA4, FLT3LG, CCL5, GREM1, BTC, EZH2, CEP43, SERTAD1, TBX20, RHOG, CSF2, PDGFC, ESM1, GAREM1, HNRNPU, CNBP, SOX11, DERL2, SCN5A,
BCAR3, STX3, FBLN1, POU3F2, GHR, CTF1, IGF2, TGFB2, TRPM4, FGF22, BICRA, TBX3, LTF, GJA1, ZFPM2, IL21, CDCA7L, KMT2D, AKT1, FGF10, ZNF703, WWTR1, FBXO5, PTK2B, IL10RB,
KRAS, FSHB, CEP131, BCL7A, TSHR, IL4, AQP11, REG1A, GHRHR, SIX2, CNTFR, RPRD1B, DDRGK1, DLL4, CDC25B, PIK3R1, HTN3, FZD9, THBS1, HMGN5, CAPNS1, CTNNB1, IL6ST, SPDYA, MEGF10,
PDF, HAS2, DLL1, NANOGP8, KIT, IGF1, PIM1, SERPINF2, FOXP1, DYNAP, CCPG1, VIP, ADRA1D, VEGFC, HELZ, ZNF16, SSR1, INSL4, GCNT2, KRT6A, CCDC117, TJP1, LYN, IL2RA, IL7R,
CCKBR, EDN1, EGF, CRLF1, AREG, CRLF2, IL9, PDGFRB, BRD9, SLC25A33, RPL23, REG1B, EDN2, CHRNA7, BMP6, FGF2, ACER3, PAK1, MST1R, CCL14, LEF1, GLI1, PKHD1, WNT1, AQP1,
MEIS2, ACTB, PTPRC, CNOT7, TSPAN31, LEPR, S100A6, BMPR1A, LIF, LGMN, NKX2-5, TIAM1, TIPIN, CDK6, CCAR1, SMARCA4, ERBB3, MAPK15, PTPN6, INSR, FGF1, NPM1, FGF17, TSLP, MEF2C,
CIB1, ITGB1BP1, WNT2, PGF, RBPJ, ADAM10, LAMC1, ASH2L, XBP1, VIPR1, FER, SHH, NCCRP1, FN1, SLC25A5, FOSL1, BMP10, IL1B, CXCL10, CDH13, IL10, EAPP, CCN4, BCL7B, CSF1,
BAD, HILPDA, AKR1C3, NME2, TNF, S100B, TGFB1, PTGFR, TMEM250, SIRT6, S1PR3, BST2, HTR1A, SOX8, SBNO1, TTK, CD47, HES1, SLAMF1, IGF1R, OSR1, FASTKD4, TFAP2B, FGFR3, CHP2,
NOD2, BAMBI, LAMC2, CD86, CHRD, AR, TNFSF4, FGFR1, PTHLH, RAB25, FOXM1, KDM4C, HTR2B, MVD, PDGFB, TIMP1, AIF1, PDGFRA, C5AR1, STAMBP, KITLG, CCND2, FGF20, TNFSF13, PRLR,
GRK5, IFNG, CSNK2A3, ERAS, HMOX1, BMI1, GAB2, FGF18, NKX3-1, GRN, CDK2, NAMPT, IL15, SHANK2, TCF7L2, GNAI2, FGF8, ELANE, MYC, SFRP2, ERBB2, PRDX3, LIFR, BMP5, REG3A,
REG3G, SMARCD1, E2F1, DDR2, ACTL6B, CNOT6, HDAC4, CEACAM6, IL13RA2, CLDN5, IL6, TBX2, PDCD10, NTRK3, BICRAL, DHPS, FGFR2, RBPMS2, FGF23, IL10RA, SMARCA2, LRP5, LACRT, CCN1, ADAM17,
BCL7C, NR4A3, CX3CL1, CXCR3, RPS4X, SDCBP, PITX2, INSM1, STAT1, SCX, MEIS1, SPHK1, CRIPTO, GLP2R, UFL1, SIRT1, TBX1, CGA, MAZ, PTEN, TMEM119, EPO, IL5RA, CNOT8, NOX1,
RARA, DPP4, PRKCH, TOX, SMARCC1, FLT1, TSPYL5, NRAS, CNOT6L, FGF5, TGFBR2, GID8, KIF14, DBF4B, IL31RA, EPCAM, IL2RG, EFNB2, RASSF10, PTK2, INS, CUL3, TERT, TPD52, IRS2,
NTRK2, FGF3, POU3F3, NOP2, FGF7, DHX9, ITGAV, PROX1, VEGFD, HCK, TSC22D1, NOTCH1, HMGA2, IL12RB1, IL7, CXCR2, CD74, TCIRG1, GAS6, RNF187, EDN3, IL34, MATK, SMAD4, CACUL1,
MLXIPL, NRG1, OSR2, PLA2G1B, AKR1C2, SCAND3, MIF, S1PR2, NACA, FGF9, EPGN, MARCHF7, PTN, ZNF268, FLT3, IL3RA, CLEC7A, CDC7, PRKCI, BMP4, KIF20B, BCL2, CSNK2A1, FGF6, TBC1D8,
COPS9, MEIS3, FGF4, NAP1L1, MDK, NTF3, HRAS, BIRC5, HOXC10, CLEC11A, FOLR2, CSF1R, EGFR, SOX9, VEGFA, GPER1, NANOG, PRTN3, CSF3R, HDAC2, RPS15A, PHIP, TGFBR3, HES5, PRC1,
KDR, SOX4, IL18, FGFR4, JAK2, IL3, RELA, FLT4, TGFA, CXCL5, NACC1, TNFRSF11A, KDM1A, F2R, BNC1, BLOC1S2, PID1, CALR, SINHCAF, MDM2, EGR4, EREG, NODAL, NKX2-6, BMP2,
FGF16, CLCF1, OSM, PAX2, HDAC1, GDF9, OSMR, STX4, CSF2RA, SS18, SRPK2, EMP2, PHB1, NME1, IL23R, HCLS1, CRKL, ID2, IRS1, TGFBR1, CSF3, RPS6, MZB1, ERBB4, FGF21,
ACER2, SOX15, ITGAX, ACTL6A, FGF19, LIG4, IL2RB, IL2, SIRPG, IL11RA, PRAME, THPO, TGFB3, CR1, GHRH, CDKN1A, CDK4, SLC35F6, SHC1, AGT, HBEGF, PDGFD, CAPN1, YAP1, IL6R,
WNT5A, ZNF304, SFRP1, GDNF, BST1, LAMB1, IL11, NES, IL12RB2, RTKN2, CSF2RB
